microRNA set: Leprosy
Species: Homo sapiens
Database: miEAA, MNDR precursor

microRNAs (549):
hsa-let-7a-1, hsa-let-7a-2, hsa-let-7a-3, hsa-let-7b, hsa-let-7c, hsa-let-7d, hsa-let-7e, hsa-let-7f-1, hsa-let-7f-2, hsa-let-7g, hsa-let-7i, hsa-mir-1-1, hsa-mir-1-2, hsa-mir-100, hsa-mir-101-1, hsa-mir-101-2, hsa-mir-103a-1, hsa-mir-103a-2, hsa-mir-103b-1, hsa-mir-103b-2, hsa-mir-105-1, hsa-mir-105-2, hsa-mir-106a, hsa-mir-106b, hsa-mir-107,
hsa-mir-10a, hsa-mir-10b, hsa-mir-1179, hsa-mir-1180, hsa-mir-1181, hsa-mir-1183, hsa-mir-1184-1, hsa-mir-1202, hsa-mir-1207, hsa-mir-122, hsa-mir-1224, hsa-mir-1227, hsa-mir-1228, hsa-mir-1229, hsa-mir-1231, hsa-mir-1233-1, hsa-mir-1233-2, hsa-mir-1234, hsa-mir-1236, hsa-mir-124-1, hsa-mir-124-2, hsa-mir-124-3, hsa-mir-1245a, hsa-mir-1245b, hsa-mir-1246,
hsa-mir-1247, hsa-mir-1249, hsa-mir-1256, hsa-mir-1258, hsa-mir-125a, hsa-mir-125b-1, hsa-mir-125b-2, hsa-mir-126, hsa-mir-1260a, hsa-mir-1266, hsa-mir-127, hsa-mir-1271, hsa-mir-1273c, hsa-mir-1275, hsa-mir-128-1, hsa-mir-128-2, hsa-mir-1285-1, hsa-mir-1285-2, hsa-mir-1286, hsa-mir-1287, hsa-mir-129-1, hsa-mir-129-2, hsa-mir-1290, hsa-mir-1293, hsa-mir-1296,
hsa-mir-1297, hsa-mir-1299, hsa-mir-1301, hsa-mir-1302-1, hsa-mir-1302-2, hsa-mir-1302-3, hsa-mir-1302-4, hsa-mir-1302-5, hsa-mir-1302-6, hsa-mir-1302-7, hsa-mir-1302-8, hsa-mir-1303, hsa-mir-1305, hsa-mir-130a, hsa-mir-130b, hsa-mir-132, hsa-mir-1322, hsa-mir-1323, hsa-mir-133a-1, hsa-mir-133a-2, hsa-mir-133b, hsa-mir-134, hsa-mir-135a-1, hsa-mir-135a-2, hsa-mir-135b,
hsa-mir-136, hsa-mir-138-1, hsa-mir-138-2, hsa-mir-139, hsa-mir-140, hsa-mir-141, hsa-mir-142, hsa-mir-143, hsa-mir-144, hsa-mir-145, hsa-mir-1469, hsa-mir-146a, hsa-mir-146b, hsa-mir-1471, hsa-mir-147a, hsa-mir-147b, hsa-mir-148a, hsa-mir-148b, hsa-mir-149, hsa-mir-150, hsa-mir-151a, hsa-mir-151b, hsa-mir-152, hsa-mir-153-1, hsa-mir-153-2,
hsa-mir-154, hsa-mir-155, hsa-mir-15a, hsa-mir-15b, hsa-mir-16-1, hsa-mir-16-2, hsa-mir-17, hsa-mir-181a-1, hsa-mir-181a-2, hsa-mir-181b-1, hsa-mir-181b-2, hsa-mir-181c, hsa-mir-181d, hsa-mir-182, hsa-mir-1827, hsa-mir-183, hsa-mir-185, hsa-mir-186, hsa-mir-187, hsa-mir-188, hsa-mir-18a, hsa-mir-18b, hsa-mir-1909, hsa-mir-190a, hsa-mir-190b,
hsa-mir-191, hsa-mir-1915, hsa-mir-192, hsa-mir-193a, hsa-mir-193b, hsa-mir-194-1, hsa-mir-194-2, hsa-mir-195, hsa-mir-196a-1, hsa-mir-196a-2, hsa-mir-196b, hsa-mir-197, hsa-mir-1972-1, hsa-mir-198, hsa-mir-199a-1, hsa-mir-199a-2, hsa-mir-199b, hsa-mir-19a, hsa-mir-19b-1, hsa-mir-19b-2, hsa-mir-200a, hsa-mir-200b, hsa-mir-200c, hsa-mir-202, hsa-mir-203a,
hsa-mir-204, hsa-mir-205, hsa-mir-208a, hsa-mir-208b, hsa-mir-20a, hsa-mir-20b, hsa-mir-21, hsa-mir-210, hsa-mir-211, hsa-mir-2110, hsa-mir-212, hsa-mir-214, hsa-mir-215, hsa-mir-216a, hsa-mir-216b, hsa-mir-217, hsa-mir-218-1, hsa-mir-218-2, hsa-mir-22, hsa-mir-221, hsa-mir-222, hsa-mir-223, hsa-mir-224, hsa-mir-2355, hsa-mir-23a,
hsa-mir-23b, hsa-mir-24-1, hsa-mir-24-2, hsa-mir-25, hsa-mir-26a-1, hsa-mir-26a-2, hsa-mir-26b, hsa-mir-27a, hsa-mir-27b, hsa-mir-28, hsa-mir-2861, hsa-mir-296, hsa-mir-297, hsa-mir-298, hsa-mir-299, hsa-mir-29a, hsa-mir-29b-1, hsa-mir-29b-2, hsa-mir-29c, hsa-mir-300, hsa-mir-301a, hsa-mir-301b, hsa-mir-302a, hsa-mir-302b, hsa-mir-302c,
hsa-mir-302d, hsa-mir-302e, hsa-mir-302f, hsa-mir-30a, hsa-mir-30b, hsa-mir-30c-1, hsa-mir-30c-2, hsa-mir-30d, hsa-mir-30e, hsa-mir-31, hsa-mir-3130-1, hsa-mir-3130-2, hsa-mir-3148, hsa-mir-3151, hsa-mir-3163, hsa-mir-3179-1, hsa-mir-3179-2, hsa-mir-3179-3, hsa-mir-3186, hsa-mir-3196, hsa-mir-32, hsa-mir-320a, hsa-mir-320b-1, hsa-mir-320b-2, hsa-mir-320c-1,
hsa-mir-320c-2, hsa-mir-320d-1, hsa-mir-320d-2, hsa-mir-320e, hsa-mir-323a, hsa-mir-323b, hsa-mir-324, hsa-mir-325, hsa-mir-326, hsa-mir-328, hsa-mir-329-1, hsa-mir-329-2, hsa-mir-330, hsa-mir-331, hsa-mir-335, hsa-mir-337, hsa-mir-338, hsa-mir-339, hsa-mir-33a, hsa-mir-33b, hsa-mir-340, hsa-mir-342, hsa-mir-345, hsa-mir-346, hsa-mir-34a,
hsa-mir-34b, hsa-mir-34c, hsa-mir-361, hsa-mir-362, hsa-mir-363, hsa-mir-365a, hsa-mir-365b, hsa-mir-367, hsa-mir-369, hsa-mir-370, hsa-mir-371a, hsa-mir-372, hsa-mir-373, hsa-mir-374a, hsa-mir-374b, hsa-mir-375, hsa-mir-376a-1, hsa-mir-376a-2, hsa-mir-376b, hsa-mir-376c, hsa-mir-377, hsa-mir-378a, hsa-mir-378b, hsa-mir-378c, hsa-mir-378d-1,
hsa-mir-378d-2, hsa-mir-378e, hsa-mir-378f, hsa-mir-378g, hsa-mir-378h, hsa-mir-378i, hsa-mir-379, hsa-mir-381, hsa-mir-382, hsa-mir-383, hsa-mir-384, hsa-mir-3940, hsa-mir-409, hsa-mir-410, hsa-mir-411, hsa-mir-421, hsa-mir-422a, hsa-mir-423, hsa-mir-424, hsa-mir-425, hsa-mir-4257, hsa-mir-429, hsa-mir-4306, hsa-mir-431, hsa-mir-432,
hsa-mir-433, hsa-mir-448, hsa-mir-449a, hsa-mir-449b, hsa-mir-449c, hsa-mir-450a-1, hsa-mir-450a-2, hsa-mir-450b, hsa-mir-451a, hsa-mir-451b, hsa-mir-452, hsa-mir-454, hsa-mir-455, hsa-mir-483, hsa-mir-484, hsa-mir-485, hsa-mir-486-1, hsa-mir-487a, hsa-mir-487b, hsa-mir-488, hsa-mir-489, hsa-mir-490, hsa-mir-491, hsa-mir-492, hsa-mir-493,
hsa-mir-494, hsa-mir-495, hsa-mir-497, hsa-mir-498, hsa-mir-499a, hsa-mir-499b, hsa-mir-500a, hsa-mir-500b, hsa-mir-501, hsa-mir-502, hsa-mir-503, hsa-mir-504, hsa-mir-505, hsa-mir-506, hsa-mir-507, hsa-mir-508, hsa-mir-509-1, hsa-mir-509-2, hsa-mir-509-3, hsa-mir-510, hsa-mir-511, hsa-mir-512-1, hsa-mir-512-2, hsa-mir-513a-1, hsa-mir-513a-2,
hsa-mir-513b, hsa-mir-513c, hsa-mir-514a-1, hsa-mir-514a-2, hsa-mir-514a-3, hsa-mir-515-1, hsa-mir-515-2, hsa-mir-516a-1, hsa-mir-516a-2, hsa-mir-516b-1, hsa-mir-516b-2, hsa-mir-517a, hsa-mir-517c, hsa-mir-518a-1, hsa-mir-518a-2, hsa-mir-518b, hsa-mir-518c, hsa-mir-518e, hsa-mir-518f, hsa-mir-519a-1, hsa-mir-519a-2, hsa-mir-519b, hsa-mir-519c, hsa-mir-519d, hsa-mir-519e,
hsa-mir-520a, hsa-mir-520b, hsa-mir-520c, hsa-mir-520d, hsa-mir-520e, hsa-mir-520f, hsa-mir-520g, hsa-mir-520h, hsa-mir-521-1, hsa-mir-521-2, hsa-mir-522, hsa-mir-523, hsa-mir-524, hsa-mir-525, hsa-mir-526a-1, hsa-mir-526a-2, hsa-mir-526b, hsa-mir-527, hsa-mir-532, hsa-mir-539, hsa-mir-542, hsa-mir-544a, hsa-mir-544b, hsa-mir-545, hsa-mir-548a-1,
hsa-mir-548a-2, hsa-mir-548a-3, hsa-mir-548b, hsa-mir-548c, hsa-mir-548d-1, hsa-mir-548d-2, hsa-mir-550a-1, hsa-mir-550a-2, hsa-mir-550a-3, hsa-mir-550b-1, hsa-mir-550b-2, hsa-mir-551a, hsa-mir-552, hsa-mir-557, hsa-mir-561, hsa-mir-564, hsa-mir-567, hsa-mir-569, hsa-mir-570, hsa-mir-571, hsa-mir-572, hsa-mir-574, hsa-mir-575, hsa-mir-577, hsa-mir-582,
hsa-mir-583, hsa-mir-584, hsa-mir-589, hsa-mir-590, hsa-mir-591, hsa-mir-592, hsa-mir-593, hsa-mir-595, hsa-mir-596, hsa-mir-598, hsa-mir-599, hsa-mir-600, hsa-mir-601, hsa-mir-602, hsa-mir-603, hsa-mir-605, hsa-mir-608, hsa-mir-610, hsa-mir-611, hsa-mir-612, hsa-mir-614, hsa-mir-615, hsa-mir-616, hsa-mir-617, hsa-mir-619,
hsa-mir-621, hsa-mir-622, hsa-mir-624, hsa-mir-625, hsa-mir-627, hsa-mir-628, hsa-mir-629, hsa-mir-630, hsa-mir-632, hsa-mir-633, hsa-mir-635, hsa-mir-636, hsa-mir-637, hsa-mir-638, hsa-mir-640, hsa-mir-641, hsa-mir-642a, hsa-mir-642b, hsa-mir-646, hsa-mir-647, hsa-mir-648, hsa-mir-650, hsa-mir-652, hsa-mir-654, hsa-mir-655,
hsa-mir-657, hsa-mir-658, hsa-mir-659, hsa-mir-660, hsa-mir-661, hsa-mir-662, hsa-mir-663a, hsa-mir-663b, hsa-mir-664a, hsa-mir-668, hsa-mir-671, hsa-mir-675, hsa-mir-7-1, hsa-mir-7-2, hsa-mir-7-3, hsa-mir-708, hsa-mir-711, hsa-mir-718, hsa-mir-744, hsa-mir-758, hsa-mir-760, hsa-mir-765, hsa-mir-766, hsa-mir-767, hsa-mir-769,
hsa-mir-873, hsa-mir-874, hsa-mir-885, hsa-mir-9-1, hsa-mir-9-2, hsa-mir-9-3, hsa-mir-922, hsa-mir-92a-1, hsa-mir-92a-2, hsa-mir-92b, hsa-mir-93, hsa-mir-933, hsa-mir-935, hsa-mir-938, hsa-mir-941-1, hsa-mir-941-3, hsa-mir-941-4, hsa-mir-942, hsa-mir-944, hsa-mir-95, hsa-mir-96, hsa-mir-98, hsa-mir-99a, hsa-mir-99b
